LMOD1 (Homo sapiens): relations recorded in MSigDB transcription factor motif sets

LMOD1 has its expression controlled by AR; GATA1; HSF2; MYOG; NFE2; NR3C1; PBX1; RUNX2; SP1; SREBF1; TCF12; TCF3; TEAD1; ZEB1.